microRNA: gga-miR-1610
Species: Gallus gallus
Database: miRDB v6.0
Method: targets predicted by MirTarget, scored from 50 to 100; a score above 80 is most likely real

Predicted targets, score 80 to 90 (40):
TRIM67, XKR6, SLC9A3, SCNM1, FHOD3, CSNK1A1, SVOPL, EMX1, STN1, ONECUT2, PELI2, JAM3, PGR, YTHDF1, TAF4, KPNA2, SH3PXD2A, CEP135, ZDHHC14, ATG10, SUSD5, ROCK1, STRBP, ZCCHC24, MYRIP,
CAPZA2, PSMD14, HDAC9, TRABD, KCTD1, TRIM24, SCG5, STX17, AP2M1, NWD2, RSPH10B, HVCN1, SIAH1, DESI2, MAN1B1

Predicted targets, score 90 to 100 (6):
CREB5, KPNA3, NDUFS1, RRBP1, TAFA1, ZNF706

Transcript models since retired from RefSeq, score 80 or more (30):
XM_004945099, XM_015281426, XM_015282353, XM_004945100, XM_015299375, XM_015299376, XM_015281427, XM_015281423, XM_015275297, XM_015289435, XM_015293258, XM_015280716, XM_015285681, XM_015289564, XM_015285679, XM_015282354, XM_015279600, XM_015278667, XM_015275298, XM_015282357, XM_015293255, XM_015281424, XM_004935657, XM_015287551, XM_015275682,
XM_015293257, XM_015294416, XM_015293256, XM_015285680, XM_015288721
